jasmonic acid hydrolase activity
Arabidopsis thaliana, Gene Ontology annotations

Catalysis of the reaction: jasmonate + 2-oxoglutarate + O2 = (1R,2R)-12-hydroxyjasmonate + succinate + CO2.

Identifier: GO:0120091
Parent terms: is a hydrolase activity, acting on carbon-nitrogen (but not peptide) bonds
Aspect: molecular function
Evidence codes: EXP inferred from experiment; IBA biological aspect of ancestor; IDA direct assay; IEA electronic annotation; IGI genetic interaction

Genes annotated directly (4):
- AT2G38240 (2-oxoglutarate (2OG) and Fe(II)-dependent oxygenase superfamily protein): enables, IDA PMID:28559313; IGI with AT2G38240, AT3G11180, JRG21, AT5G05600 PMID:28559313; IDA PMID:28760569; IBA; 1 more
- AT3G11180 (2-oxoglutarate (2OG) and Fe(II)-dependent oxygenase superfamily protein): enables, IDA PMID:28559313; IGI with AT2G38240, AT3G11180, JRG21, AT5G05600 PMID:28559313; IBA; IEA
- AT5G05600 (2-oxoglutarate (2OG) and Fe(II)-dependent oxygenase superfamily protein): enables, IDA PMID:28559313; IGI with AT2G38240, AT3G11180, JRG21, AT5G05600 PMID:28559313; IDA PMID:28760569; EXP PMID:33516967; 2 more
- JRG21 (jasmonate-regulated gene 21): enables, IDA PMID:28559313; IGI with AT2G38240, AT3G11180, JRG21, AT5G05600 PMID:28559313; IDA PMID:28760569; IBA; 1 more
